Curated Gene Ontology annotations of one organism
Evidence codes: ISS sequence or structural similarity

L-tryptophan 2,3-dioxygenase activity (molecular function, GO:0004833)
- kynA (Tryptophan 2,3-dioxygenase): enables, ISS

arylformamidase activity (molecular function, GO:0004061)
- kynB (Kynurenine formamidase): enables, ISS

heme binding (molecular function, GO:0020037)
- kynA: enables, ISS

protein homodimerization activity (molecular function, GO:0042803)
- hemF (Oxygen-dependent coproporphyrinogen-III oxidase): enables, ISS

transaldolase activity (molecular function, GO:0004801)
- tal (Transaldolase): enables, ISS

L-tryptophan catabolic process (biological process, GO:0006569)
- kynB: involved in, ISS
- kynA: involved in, ISS

Organism: Burkholderia mallei SAVP1
